Organism: Homo sapiens
Source: ChEA3, GTEx co-expression library
Content: the 300 genes whose expression follows the factor's most closely across GTEx samples

Co-expressed genes (299):
HECTD1, UBE3A, CAMSAP1, UBE3C, NAA30, KPNA6, IPO7, CLIP1, DDX1, PRKAR2A, UBFD1, ATE1, GOLGA4, MTOR, OTUD4, DNAJC21, ZFYVE9, ZNF879, NCKAP1, VPS37A, MTREX, MTNAP1, KTN1, TSTD2, DHX29,
NAA35, RBM41, FAM222B, KPNA3, CSDE1, ICE1, ANKRD26, TUBGCP4, CEP20, CUL2, ZNF507, BLTP3A, ERCC4, FAN1, TRIM32, DNAJC24, MED21, PYGO1, NAA20, PSMD1, USO1, PAIP1, USP9X, NAA50, POLR2G,
NMRAL1, FYTTD1, CUL5, PSMB10, GFM1, KPNA4, UBR3, MAP4K3, OGFR, DHX36, SLAIN2, SLC25A46, BLZF1, NPEPPS, USP34, TAPBP, TSR1, NAA15, FBXO11, RRP15, KRIT1, AMOTL1, PSMD2, ZYG11B, PPP2R5E,
ECPAS, LAMTOR4, TSLIG3A, GPATCH8, SYNJ2BP, E2F6, SH3BP2, RENBP, ASH1L, GNAI2, FEM1B, ZRANB1, EIF4G1, DNAJC28, PLAA, TYK2, ARMC8, KRR1, PSMB8, AP5Z1, ASXL2, TRIP11, IRF9, CUL1, CNOT4,
KLHL11, TPRKB, CUL4A, CEBPZ, UNC93B1, ZNF197, HMGN3-AS1, KPNA1, SOCS6, USP14, RC3H2, MAP3K11, DCAF6, USP47, MPHOSPH10, NAE1, FXR1, BPNT2, ZKSCAN2, PSME4, TASOR2, CYBC1, EFR3A, CASP8AP2, HLA-A,
RNASET2, PRKRA, OTUD5, RPRD2, COPS3, CCND3, CORO7, POPDC1-AS1, LPIN1, ZNF774, CDC37L1, ZNF770, ZNF112, UBQLN1, RPS6KB1, PRKD2, ZNF41, TTC33, CNPY3, FCHO1, HSF2, LRPPRC, MTX3, EIF4G2, STRN3,
CAPN7, VDAC2, SIGIRR, RANBP9, CSNK2A1, MRPS10, TNFRSF14, SNX13, GID4, SIPA1, FASTKD2, POPDC1, ARPC4, GIN1, UTP11, PHKB, ZNG1B, ZNF614, UBE2L6, ILRUN, HCFC2, HERC2, CPSF2, NECAP2, AP4E1,
ZNF555, USF1, ARAP1, CEP350, TMEM91, ABHD17A, ZNF790, DIO2-AS1, SMG1, CYBA, PSMC6, SDAD1, ZNF420, MGA, ZNF593, OGFOD1, NEMF, ZCWPW2, GNB2, USP25, RALGAPB, ZNHIT1, EYA4, PCGF6, HPS1,
POLR2B, ARIH2, HK1, SENP8, USF3, FERRY3, TNFSF13, COPS2, SAP30BP, ICMT, ZNF132, SLC35H1, STX4, TBCE, ZNF181, HLA-F, TRMT61B, EIF3J, LTN1, SYNC, C10orf88, EIF2S1, CAND2, CHST11, FCGRT,
TRMT1L, TRAPPC6A, FAF1, HSPA4, URB2, ZNF569, MED13, DPP8, ZNF778, PPM1L, TRIR, NUDT15, PFKM, ARHGEF1, HLA-B, SNORA31B, ANKRD13D, SUCLA2, VEZT, PREX1, RPAP3, SIX4, TSLIG3C, NINJ1, PGLS,
ESCO1, IFI35, WDR44, GUK1, PSMD11, PIK3IP1, LIMD2, INPP5D, FCHSD1, ZNF502, G3BP2, PCNT, COX10, SETD7, ADPGK, CACNA2D1, MAST2, TMC6, PSMD12, DENND1C, SPRTN, GTPBP8, LSP1, PSMB9, COPS4,
SPRYD7, GPR108, HCP5, PDHX, PURA, TCIRG1, MAN2B1, RNF8, DDX19A, PARVG, ZNF518B, FERMT3, PEX16, FMNL1, SLC15A3, DNAAF10, FASTKD5, UBR1, GTF2IRD1, AMFR, RAB12, KCNJ11, ART3, CMTM7

Transcription factor: CLOCK (clock circadian regulator)
